Organism: Homo sapiens
Source: Harmonizome dataset DisGeNET Gene-Disease Associations
Set type: disease
Association: gene-disease associations curated from genetic association studies
Measurement: genetic association by data aggregation from genome-wide association and other genetic association studies

Genes (326):
ABCA4, ABCB1, ABCB6, ACAD8, ACAT1, ACE, ACHE, ACTB, ACVR1, ADA, ADAM17, AHSA1, AIMP2, AKT1, AKT1S1, ALB, ALDH1A1, APC, AR, ARHGEF2, ARMH1, ARSD, ASPG, ATF3, ATG16L1,
BAX, BCL2, BDNF, BFSP2, BGLAP, BMPR1A, BRAF, BRCA1, BRCA2, CAMP, CASP3, CAT, CAV1, CCL11, CCL2, CCL20, CCN2, CCNH, CCR9, CD34, CD40, CD6, CD86, CDC73, CDH2,
CDK7, CDKN1A, CDKN2A, CDX2, CEACAM6, CLCN7, CLOCK, COMP, CRK, CRP, CSH1, CSH2, CTNNB1, CYBB, CYP11A1, CYP1A1, CYREN, DCTN6, DDR1, DEFB4A, DEFB4B, DGCR2, DICER1, DKK1, DMBT1,
DNAJC6, DSC2, DSG2, DYNC2LI1, EBNA1BP2, EGF, EGFR, EPCAM, ERCC2, ERCC3, ERCC5, ERCC6, ERCC8, EREG, ESR2, EYA1, EYA2, FAP, FBLIM1, FBXW7, FFAR2, FGF2, FGFR2, FKBP5, FLCN,
FN1, FOXO3, FSTL1, GABPA, GAPDH, GCH1, GDF15, GH1, GHSR, GLI3, GLS, GNAS, GOPC, GORASP1, GPR68, GPX1, GRAP2, GREM1, GRM1, GSTK1, GSTM1, GSTM2, GSTT1, GTF2H1, GTF2H2,
GTF2H3, GTF2H4, GTF2H5, HAMP, HAVCR1, HEPH, HFE, HIF1A, HLA-DPB1, HLA-DQA1, HLA-DQA2, HLA-DQB1, HLA-DRB4, HMGA1, HMGA2, HSP90B1, HSPA9, IFI27, IFNA1, IFNA13, IFNG, IGF2, IL10, IL15, IL15RA,
IL17A, IL17D, IL17F, IL19, IL1B, IL23A, IL23R, IL26, IL27, IL4, IL6, IL9, JAK2, KAT8, KCNN4, KIF3A, KLK3, KLLN, KRT20, LAMA4, LANCL1, LBR, LCN2, LGR5, LHFPL6,
LMLN, LPP, LTA, LYPD1, MAOA, MAP3K5, MAPK1, MAPK14, MAPK8, MAT1A, MBL2, MDM2, MMP9, MOGS, MPC1, MSH3, MSH6, MSMB, MST1, MT-CO2, MTOR, MUC4, MUTYH, MYCN, MYDGF,
NEK9, NFE2L2, NGFR, NOD2, NPEPPS, NR1I2, NR3C1, NTRK2, OCLN, OSR1, OSTM1, P2RY12, PGF, PGRMC1, PIK3CA, PIK3CB, PIK3CD, PIK3CG, PLAG1, PMS2, POLDIP2, POMC, POU5F1, PPIA, PROS1,
PROX1, PRRX1, PSAT1, PSMD7, PSMD9, PTEN, PTGS2, PTK2B, PTPN22, RABEPK, RAD51B, RAP1A, RASAL1, RELA, RET, RNF19A, RPE, RPSA, SARDH, SCD, SDC1, SDHB, SDHC, SDHD, SDS,
SEC23B, SEMA4D, SERPINH1, SGCE, SHH, SIRPA, SLC11A1, SLC12A3, SLC12A9, SLC16A3, SLC16A4, SLC29A2, SLC2A1, SLC38A2, SLC6A4, SLCO6A1, SLURP1, SMAD2, SMAD4, SMAD7, SMAD9, SMARCB1, SMO, SMUG1, SORD,
SPRED1, SQSTM1, SST, STAT3, STAT5A, STAT5B, STK11, SUCNR1, SUFU, SYT1, TAGAP, TBC1D9, TCERG1L, TCTN3, TEP1, TESC, TFAP2A, TFF3, TG, TGFB1, TGFBI, TGM2, TICAM2, TIMP1, TLR2,
TLR4, TMED7, TMED7-TICAM2, TMPRSS13, TMPRSS6, TNF, TNFRSF11B, TNFRSF1A, TNFSF15, TNNI3, TOR1A, TP53, TP63, TPMT, TSC1, TSC2, TXNIP, UBC, USF3, USP8, VEGFA, VIM, VWF, WDPCP, WNK1,
ZNRD2

Gene set: Hamartoma
A disordered proliferation of mature tissues that is native to the site of origin - eg, exostoses, nevi and soft tissue hamartomas. Although most hamartomas are benign, some histologic subtypes - eg, neuromuscular hamartoma, may proliferate aggressively such as mesenchymal cystic hamartoma, Sclerosing epithelial hamartoma, Sclerosing metanephric hamartoma. (Human Phenotype Ontology, HP_0010566)
Link: https://www.disgenet.org/browser/0/1/0/C0018552
